ADPβS
Homo sapiens, Probes & Drugs

Targets (8):
- P2RX1 (purinergic receptor P2X 1): biochemical pActivity 5.6
- P2RX2 (purinergic receptor P2X 2): cellular pActivity 4.0
- P2RX3 (purinergic receptor P2X 3): biochemical pActivity 5.06
- P2RX4 (purinergic receptor P2X 4): biochemical pActivity 4.6
- P2RY1 (purinergic receptor P2Y1): agonist; biochemical pActivity 7.3; cellular pActivity 5.9
- P2RY11 (purinergic receptor P2Y11): agonist; biochemical pActivity 4.5; cellular pActivity 4.49
- P2RY12 (purinergic receptor P2Y12): agonist; biochemical pActivity 8.6
- P2RY13 (purinergic receptor P2Y13): agonist; biochemical pActivity 5.7
